# Smyd4

Organism: Mus musculus
Source: miEAA, miRTarBase mature

microRNAs (10):
- mmu-miR-3064-5p
- mmu-miR-129-1-3p
- mmu-miR-129-2-3p
- mmu-miR-3470a
- mmu-miR-15a-5p
- mmu-miR-3087-3p
- mmu-miR-129-5p
- mmu-miR-335-3p
- mmu-miR-3085-3p
- mmu-miR-1896
